Organism: Homo sapiens
Source: ChEA3 tissue library, cervix
Content: genes co-expressed with the factor in samples of this tissue

Co-expressed genes (300):
NKX3-2, SLCO1B1, TBX15, PROC, EN1, HTR2C, HMX2, CHST8, COL4A4, FAM133A, CDKN2C, PITX2, SPINK6, TRIM16L, FAM13C, ARMCX2, LDOC1, RP11-599B13.6, CCDC34, COL4A3, HSPA8P4, HMX3, C5orf46, RP1-85D24.3, TKT,
PLA2G4A, EDIL3, CRLF1, SNX12, SSTR1, CH17-8C20.4, RP11-1267H10.2, EPHX1, NQO1, CNR1, TSSK5P, GRM8, GGT4P, TSPAN3, MFAP2, RP11-411B10.4, COL5A1, NELL2, TMEM97, RP11-686D22.10, RP11-341D18.5, TNFRSF11B, HS6ST3, ACKR3, MEGF9,
ZAR1, DPY19L2P4, GOLPH3, AC087350.1, ACAT2, PMVK, RP11-434D2.10, PTX4, DLX5, CCDC185, ZNF503, PRR9, ACLY, TUB, NXPH2, FRAS1, ARPC4, GABRG2, RP1-290F12.3, SCARA3, MEIS3P1, HNRNPUL2-BSCL2, POU3F2, RP11-125O5.2, IGSF10,
TMEM74, IGFL1P1, BMPER, NT5DC2, PGRMC2, BX842568.4, RP11-144O23.8, NDUFS6, MZT2B, PPIC, CTC-295J13.3, AKR1C2, PABPC4L, FDPS, PDX1, H2AZ2, ICMT, AKR1C3, TUSC1, C6, PTMS, STAC2, CACNA2D1, YAP1P1, ATXN10,
CTBP2P6, BST2, ALDH3A1, KCNK1, B4GALT1, KLHL1, ADRA2A, HNRNPAB, ROBO2, PCDHAC2, LSS, PLAGL1, PXMP2, TNFRSF19, CTD-2138O14.1, GABRB1, SCX, RP11-666O2.4, KCNH1, NELFB, LRP11, AC124312.1, ADAMTS3, PDE3A, COX4I1P2,
NAT14, STAC, SLC35D3, FLNA, TRIM16, OXCT1, RNF182, AKR1C4, CERK, DTYMK, LMO1, TMEM59L, RPA1, NKAIN3, ENDOG, ESPNL, ACTN4, G6PD, RP11-347H15.3, RP11-527L4.9, YBX1, INSM1, NMU, KLHL13, GPC1,
ATP5IF1, TADA3, MAP7D2, DHFR, ERG28, ATAD3A, DPY19L1, SPINK13, DHCR7, FOXO4, ATG9A, RP11-27I1.6, HS6ST2, PRMT6, PRAF2, BTBD3, JPH3, FN3KRP, PGD, PANX2, GSR, CDKN2A, DUT, JPH1, SLAIN1,
PRDM6, ERVV-2, AC024162.2, SCT, BX842568.2, RP11-434H6.2, BASP1, CDH2, EPHA3, RP11-730B22.1, ALDH3A2, ZNF428, EIF3C, MLLT1, TAS2R10, IKBKGP1, SCD, GGT7, NAPA, SHISA3, LRRC24, ASPH, EPHA6, RP1-85D24.1, RHOA,
UBFD1, GALNT1, SLC10A4, AC006538.4, SMOC1, RPL8, MXD4, GAPDHP71, RP11-545J16.1, PPIA, CTBP2P4, CDK11B, FADS2, FEN1, EMC7, GLIS1, RTL6, AURKAIP1, CELSR3, SLC9A6, KIF26A, FAM50B, CHCHD3, MYDGF, PEDS1-UBE2V1,
PRKACA, DAP, CYP51A1, THRA, ANXA10, NHERF2, COL3A1, EMP3, ATP9A, LINGO2, CRIP3, SLC9A2, CCND3, IRAK1, SLC1A1, GGT2P, CPXCR1, RP11-439M15.1, MSN, PAX4, ONECUT2, CGREF1, SLC38A5, PRPF6, ABL1,
PGRMC1, TYMS, HOXC12, MMP17, NDUFA3P1, PIK3R3, CTD-2228K2.1, WNT5A, RP11-927P21.7, GLYAT, PPP2R1A, ADGRL2, RP11-187C18.3, PLOD1, ASF1B, RER1, B4GALNT1, TSPY5P, RPL12P30, LRRC47, RP11-361F15.5, GPC5, BMF, DND1, C1QTNF3,
FLOT2, AC009963.3, GALNT2, ZNF703, PTDSS1, CCN3, RP11-501C14.7, AC013264.1, ENO1, ADGRF5P1, CHRAC1, ATIC, C11orf91, RP11-443P15.2, PIERCE2, AGPS, NPAS4, CDIPT, ERI3, CXXC5, TPGS2, RP11-242D8.2, ENSA, ECE1, TXNL4A

Transcription factor: LHX9 (LIM homeobox 9)
